Gene set: Abnormal Nervous System Tract Morphology MP:0000778
Species: Mus musculus
Database: Enrichr library MGI Mammalian Phenotype Level 4 2024
Set type: genes associated with a phenotype
Resource: http://www.informatics.jax.org/

Genes (20):
Arx, B4gat1, Bhlhe22, Celsr3, Crppa, Dmrta2, Epha8, Fbxo45, Fzd3, Hoxb13, Htt, Klf7, Nmnat2, Pitx2, Prickle1, Pura, Sema3f, Sim1, Tor1a, Tubb4a
